Organism: Homo sapiens
Source: RegNetwork

Targets (4):
- SMAD9 (SMAD family member 9)
- SMAD2 (SMAD family member 2)
- SMARCA5 (SNF2 related chromatin remodeling ATPase 5)
- SATB1 (SATB homeobox 1)

Regulator: BAZ1A (bromodomain adjacent to zinc finger domain 1A)
